# PMC1868596-pone.0000473.s005.xls-H122 Down Functions 27 07-Unnamed 5

Organism: Homo sapiens
Source: Enrichr library Rummagene signatures
Set type: gene sets mined from supplementary tables of open-access papers
Resource: https://rummagene.com/

Labelled down (102):
- HMGCS1 (3-hydroxy-3-methylglutaryl-CoA synthase 1)
- MALL (mal, T cell differentiation protein like)
- USP1 (ubiquitin specific peptidase 1)
- ELOVL6 (ELOVL fatty acid elongase 6)
- CCNE2 (cyclin E2)
- GMNN (geminin DNA replication inhibitor)
- GPRC5A (G protein-coupled receptor class C group 5 member A)
- SLC20A1 (solute carrier family 20 member 1)
- GTSE1 (G2 and S-phase expressed 1)
- DUSP7 (dual specificity phosphatase 7)
- MYOF (myoferlin)
- KIF11 (kinesin family member 11)
- KCNAB1 (potassium voltage-gated channel subfamily A regulatory beta subunit 1)
- MCM4 (minichromosome maintenance complex component 4)
- INSIG1 (insulin induced gene 1)
- WSB1 (WD repeat and SOCS box containing 1)
- PKM (pyruvate kinase M1/2)
- DNAJB4 (DnaJ heat shock protein family (Hsp40) member B4)
- POU4F1 (POU class 4 homeobox 1)
- PDLIM5 (PDZ and LIM domain 5)
- THBD (thrombomodulin)
- MCM10 (minichromosome maintenance 10 replication initiation factor)
- RUNX1T1 (RUNX1 partner transcriptional co-repressor 1)
- LRRC17 (leucine rich repeat containing 17)
- PLAGL1 (PLAG1 like zinc finger 1)
- IGFBP3 (insulin like growth factor binding protein 3)
- LRP8 (LDL receptor related protein 8)
- STEAP1 (STEAP family member 1)
- RRM2 (ribonucleotide reductase regulatory subunit M2)
- SLC26A2 (solute carrier family 26 member 2)
- SDC2 (syndecan 2)
- PLAC8 (placenta associated 8)
- EPS8 (EGFR pathway substrate 8, signaling adaptor)
- SCD (stearoyl-CoA desaturase)
- PLPP3 (phospholipid phosphatase 3)
- ADGRG6 (adhesion G protein-coupled receptor G6)
- MSMO1 (methylsterol monooxygenase 1)
- POLG (DNA polymerase gamma, catalytic subunit)
- RGS4 (regulator of G protein signaling 4)
- TTC3 (tetratricopeptide repeat domain 3)
- RRM1 (ribonucleotide reductase catalytic subunit M1)
- NUP98 (nucleoporin 98 and 96 precursor)
- ZWINT (ZW10 interacting kinetochore protein)
- PLCL1 (phospholipase C like 1 (inactive))
- CCL23 (C-C motif chemokine ligand 23)
- KTN1 (kinectin 1)
- FAM149B1 (family with sequence similarity 149 member B1)
- ZMYND8 (zinc finger MYND-type containing 8)
- NOS3 (nitric oxide synthase 3)
- DLC1 (DLC1 Rho GTPase activating protein)
- ATAD2 (ATPase family AAA domain containing 2)
- TOX (thymocyte selection associated high mobility group box)
- ADAMTS1 (ADAM metallopeptidase with thrombospondin type 1 motif 1)
- SNCA (synuclein alpha)
- DACH1 (dachshund family transcription factor 1)
- DHCR7 (7-dehydrocholesterol reductase)
- CDC6 (cell division cycle 6)
- DICER1 (dicer 1, ribonuclease III)
- ACAT2 (acetyl-CoA acetyltransferase 2)
- TPR (translocated promoter region, nuclear basket protein)
- CYP51A1 (cytochrome P450 family 51 subfamily A member 1)
- HMOX1 (heme oxygenase 1)
- PTHLH (parathyroid hormone like hormone)
- PTBP1 (polypyrimidine tract binding protein 1)
- SYNM (synemin)
- HAPLN1 (hyaluronan and proteoglycan link protein 1)
- RUFY2 (RUN and FYVE domain containing 2)
- MAD2L1 (mitotic arrest deficient 2 like 1)
- SQLE (squalene epoxidase)
- TGM2 (transglutaminase 2)
- CTSZ (cathepsin Z)
- FASN (fatty acid synthase)
- DHCR24 (24-dehydrocholesterol reductase)
- MBNL1 (muscleblind like splicing regulator 1)
- CCL15 (C-C motif chemokine ligand 15)
- FKBP1C (FKBP prolyl isomerase family member 1C)
- FKBP1A (FKBP prolyl isomerase 1A)
- SLIT2 (slit guidance ligand 2)
- HMGCR (3-hydroxy-3-methylglutaryl-CoA reductase)
- PBK (PDZ binding kinase)
- TLN1 (talin 1)
- DKK1 (dickkopf Wnt signaling pathway inhibitor 1)
- PCDH17 (protocadherin 17)
- STEAP1B (STEAP family member 1B)
- PHACTR2 (phosphatase and actin regulator 2)
- MAZ (MYC associated zinc finger protein)
- PCDH7 (protocadherin 7)
- ARHGDIA (Rho GDP dissociation inhibitor alpha)
- MARCHF6 (membrane associated ring-CH-type finger 6)
- SC5D (sterol-C5-desaturase)
- LDLR (low density lipoprotein receptor)
- ALDH1A1 (aldehyde dehydrogenase 1 family member A1)
- MGAT2 (alpha-1,6-mannosyl-glycoprotein 2-beta-N-acetylglucosaminyltransferase)
- VEZF1 (vascular endothelial zinc finger 1)
- YWHAE (tyrosine 3-monooxygenase/tryptophan 5-monooxygenase activation protein epsilon)
- TMEM97 (transmembrane protein 97)
- SERPINB2 (serpin family B member 2)
- MYRIP (myosin VIIA and Rab interacting protein)
- PRKACB (protein kinase cAMP-activated catalytic subunit beta)
- NMT2 (N-myristoyltransferase 2)
- CALR (calreticulin)
- MTCL1 (microtubule crosslinking factor 1)

Study: PMC1868596
